microRNA set: GO0032781 positive regulation of atpase activity
Species: Rattus norvegicus
Database: miEAA, miRWalk GO mature

microRNAs (4):
rno-miR-293-5p, rno-miR-21-5p, rno-miR-29c-3p, rno-miR-338-3p
